Organism: Homo sapiens
Source: MSigDB 2026.2.Hs, GO molecular function

Members (8):
- ALOX15 (arachidonate 15-lipoxygenase)
- ALOXE3 (arachidonate epidermal lipoxygenase 3)
- CYP1A1 (cytochrome P450 family 1 subfamily A member 1)
- CYP1A2 (cytochrome P450 family 1 subfamily A member 2)
- CYP1B1 (cytochrome P450 family 1 subfamily B member 1)
- CYP2S1 (cytochrome P450 family 2 subfamily S member 1)
- PTGIS (prostaglandin I2 synthase)
- TBXAS1 (thromboxane A synthase 1)

Gene set: GOMF_HYDROPEROXY_ICOSATETRAENOATE_DEHYDRATASE_ACTIVITY
hydroperoxy icosatetraenoate dehydratase activity
Exact source: GO:0106256
